Transcription factor: HSF1 (heat shock transcription factor 1)
Species: Homo sapiens
Database: TransmiR v3, ChIP-seq

Level 1: binding at a predicted promoter (291):
hsa-mir-339, hsa-mir-4632, hsa-mir-657, hsa-mir-6738, hsa-mir-548am, hsa-mir-4322, hsa-mir-96, hsa-mir-6740, hsa-mir-3927, hsa-mir-1290, hsa-mir-4729, hsa-mir-6068, hsa-mir-182, hsa-mir-3609, hsa-mir-12119, hsa-mir-25, hsa-mir-6775, hsa-mir-629, hsa-mir-4677, hsa-mir-4497, hsa-mir-8078, hsa-mir-5706, hsa-mir-301a, hsa-mir-1231, hsa-mir-1287,
hsa-mir-770, hsa-mir-6880, hsa-mir-139, hsa-mir-1976, hsa-mir-5093, hsa-mir-6874, hsa-mir-548e, hsa-mir-4635, hsa-mir-335, hsa-mir-5689, hsa-mir-4257, hsa-mir-2110, hsa-mir-6879, hsa-mir-6741, hsa-mir-6810, hsa-mir-3648-2, hsa-mir-4267, hsa-mir-4270, hsa-mir-548ag-2, hsa-mir-4638, hsa-mir-425, hsa-mir-548ak, hsa-mir-125b-2, hsa-mir-3199-1, hsa-mir-4316,
hsa-mir-4292, hsa-mir-933, hsa-mir-93, hsa-mir-551a, hsa-mir-454, hsa-mir-3691, hsa-mir-200a, hsa-mir-3692, hsa-mir-1255b-2, hsa-mir-3122, hsa-mir-5684, hsa-mir-1302-2, hsa-mir-7854, hsa-mir-4698, hsa-mir-4287, hsa-mir-3074, hsa-mir-200b, hsa-mir-4712, hsa-mir-4747, hsa-mir-4662b, hsa-mir-452, hsa-mir-7973-1, hsa-mir-4536-1, hsa-mir-557, hsa-mir-1207,
hsa-mir-212, hsa-mir-497, hsa-mir-3649, hsa-mir-5584, hsa-mir-4751, hsa-mir-6131, hsa-mir-4276, hsa-mir-6133, hsa-mir-3688-1, hsa-mir-340, hsa-mir-8072, hsa-mir-326, hsa-mir-3913-1, hsa-mir-3972, hsa-let-7a-3, hsa-mir-11401, hsa-mir-922, hsa-mir-3135b, hsa-mir-548ac, hsa-mir-934, hsa-mir-7152, hsa-mir-99a, hsa-let-7b, hsa-mir-130a, hsa-mir-191,
hsa-mir-7852, hsa-mir-1234, hsa-mir-6716, hsa-mir-7112, hsa-mir-6789, hsa-mir-3675, hsa-mir-132, hsa-mir-4746, hsa-mir-195, hsa-mir-653, hsa-mir-4669, hsa-mir-196a-1, hsa-mir-5188, hsa-mir-4258, hsa-mir-4678, hsa-mir-4731, hsa-mir-935, hsa-mir-4503, hsa-mir-4478, hsa-mir-3618, hsa-mir-12118, hsa-mir-1182, hsa-mir-4533, hsa-mir-4418, hsa-mir-1539,
hsa-mir-568, hsa-mir-3657, hsa-mir-8076, hsa-mir-607, hsa-mir-6876, hsa-mir-4761, hsa-mir-3193, hsa-mir-548a-2, hsa-mir-661, hsa-mir-4695, hsa-mir-6778, hsa-mir-6730, hsa-mir-1205, hsa-mir-4513, hsa-mir-6832, hsa-mir-4515, hsa-mir-6771, hsa-mir-338, hsa-mir-150, hsa-mir-663a, hsa-mir-551b, hsa-mir-4660, hsa-mir-1227, hsa-mir-487a, hsa-mir-224,
hsa-mir-4796, hsa-mir-5696, hsa-mir-4280, hsa-mir-451b, hsa-mir-298, hsa-mir-4659b, hsa-mir-7158, hsa-mir-4530, hsa-mir-199a-1, hsa-mir-6721, hsa-mir-202, hsa-mir-6505, hsa-mir-6079, hsa-mir-613, hsa-mir-3925, hsa-mir-564, hsa-mir-27a, hsa-mir-4519, hsa-mir-1299, hsa-mir-4325, hsa-mir-6132, hsa-mir-12115, hsa-mir-7846, hsa-mir-6779, hsa-mir-4505,
hsa-mir-3198-2, hsa-mir-296, hsa-mir-489, hsa-mir-5692c-2, hsa-mir-106b, hsa-mir-4486, hsa-mir-5692a-2, hsa-mir-12122, hsa-mir-1302-10, hsa-mir-632, hsa-mir-4521, hsa-mir-10392, hsa-mir-4466, hsa-mir-5586, hsa-mir-548u, hsa-mir-3194, hsa-mir-1306, hsa-mir-6504, hsa-mir-4428, hsa-mir-320e, hsa-mir-3913-2, hsa-mir-1302-3, hsa-mir-4472-1, hsa-mir-5000, hsa-mir-10396a,
hsa-mir-6724-3, hsa-mir-4779, hsa-mir-1250, hsa-mir-6859-2, hsa-mir-3682, hsa-mir-34a, hsa-mir-2276, hsa-mir-603, hsa-mir-4734, hsa-mir-1305, hsa-mir-1-1, hsa-mir-3191, hsa-mir-3619, hsa-mir-760, hsa-mir-12136, hsa-mir-4737, hsa-mir-4763, hsa-mir-6866, hsa-mir-1913, hsa-mir-4672, hsa-mir-4318, hsa-let-7c, hsa-mir-183, hsa-mir-4477a, hsa-mir-5186,
hsa-mir-6833, hsa-mir-3620, hsa-mir-6728, hsa-mir-7843, hsa-mir-151a, hsa-mir-4442, hsa-mir-3650, hsa-mir-4800, hsa-mir-320c-1, hsa-mir-769, hsa-mir-1267, hsa-mir-5589, hsa-mir-602, hsa-mir-562, hsa-mir-3164, hsa-mir-4741, hsa-mir-5191, hsa-mir-23a, hsa-mir-5194, hsa-mir-548ao, hsa-mir-4794, hsa-mir-24-2, hsa-mir-375, hsa-mir-4666a, hsa-mir-6529,
hsa-mir-133a-2, hsa-mir-548as, hsa-mir-550a-1, hsa-mir-6872, hsa-mir-122b, hsa-mir-6733, hsa-mir-10523, hsa-mir-3658, hsa-mir-1538, hsa-mir-664b, hsa-mir-4716, hsa-mir-6516, hsa-mir-511, hsa-mir-3605, hsa-mir-3188, hsa-mir-6717, hsa-mir-4462, hsa-mir-3181, hsa-mir-4758, hsa-mir-3928, hsa-mir-1284, hsa-mir-5571, hsa-mir-4675, hsa-mir-3125, hsa-mir-4469,
hsa-mir-1206, hsa-mir-4710, hsa-mir-10397, hsa-mir-6855, hsa-mir-548at, hsa-mir-1301, hsa-mir-4256, hsa-mir-3190, hsa-mir-5010, hsa-mir-429, hsa-mir-4425, hsa-let-7g, hsa-mir-6737, hsa-mir-8074, hsa-mir-4673, hsa-mir-637

Level 2: binding at a promoter supported by high-throughput data (212):
hsa-let-7i hsa-mir-103a-1 hsa-mir-103a-2 hsa-mir-1180 hsa-mir-1181 hsa-mir-1184-1 hsa-mir-1204 hsa-mir-1226 hsa-mir-1248 hsa-mir-1268b hsa-mir-1273c hsa-mir-1276 hsa-mir-1278 hsa-mir-1285-1 hsa-mir-1289-1 hsa-mir-1292 hsa-mir-1296 hsa-mir-1302-5 hsa-mir-1469 hsa-mir-146a hsa-mir-17 hsa-mir-1825 hsa-mir-186 hsa-mir-18a hsa-mir-1914
hsa-mir-19a hsa-mir-19b-1 hsa-mir-20a hsa-mir-21 hsa-mir-29b-2 hsa-mir-29c hsa-mir-30b hsa-mir-30c-1 hsa-mir-30d hsa-mir-30e hsa-mir-31 hsa-mir-3115 hsa-mir-3121 hsa-mir-3127 hsa-mir-3132 hsa-mir-3136 hsa-mir-3140 hsa-mir-3142 hsa-mir-3146 hsa-mir-3150a hsa-mir-3150b hsa-mir-3153 hsa-mir-3157 hsa-mir-3158-1 hsa-mir-3165
hsa-mir-3173 hsa-mir-3177 hsa-mir-3192 hsa-mir-3197 hsa-mir-3198-1 hsa-mir-3199-2 hsa-mir-33a hsa-mir-3651 hsa-mir-3652 hsa-mir-3653 hsa-mir-3654 hsa-mir-3662 hsa-mir-3666 hsa-mir-3680-1 hsa-mir-3686 hsa-mir-3909 hsa-mir-3939 hsa-mir-3942 hsa-mir-4259 hsa-mir-4263 hsa-mir-4326 hsa-mir-4421 hsa-mir-4434 hsa-mir-4438 hsa-mir-4439
hsa-mir-4448 hsa-mir-4452 hsa-mir-4453 hsa-mir-4458 hsa-mir-4459 hsa-mir-4461 hsa-mir-4470 hsa-mir-4479 hsa-mir-4485 hsa-mir-4498 hsa-mir-4512 hsa-mir-4523 hsa-mir-4534 hsa-mir-4639 hsa-mir-4644 hsa-mir-4647 hsa-mir-4651 hsa-mir-4653 hsa-mir-4657 hsa-mir-4659a hsa-mir-4663 hsa-mir-4676 hsa-mir-4680 hsa-mir-4688 hsa-mir-4706
hsa-mir-4730 hsa-mir-4744 hsa-mir-4749 hsa-mir-4755 hsa-mir-4762 hsa-mir-4774 hsa-mir-4777 hsa-mir-4782 hsa-mir-4786 hsa-mir-4802 hsa-mir-4804 hsa-mir-499a hsa-mir-5001 hsa-mir-5009 hsa-mir-5089 hsa-mir-5094 hsa-mir-548al hsa-mir-548bb hsa-mir-548d-1 hsa-mir-548f-3 hsa-mir-548j hsa-mir-548k hsa-mir-548n hsa-mir-548o-2 hsa-mir-558
hsa-mir-5581 hsa-mir-5585 hsa-mir-559 hsa-mir-567 hsa-mir-5687 hsa-mir-5688 hsa-mir-5695 hsa-mir-5697 hsa-mir-577 hsa-mir-578 hsa-mir-580 hsa-mir-581 hsa-mir-590 hsa-mir-591 hsa-mir-593 hsa-mir-601 hsa-mir-609 hsa-mir-612 hsa-mir-6125 hsa-mir-614 hsa-mir-620 hsa-mir-625 hsa-mir-626 hsa-mir-636 hsa-mir-639
hsa-mir-640 hsa-mir-647 hsa-mir-648 hsa-mir-6500 hsa-mir-6508 hsa-mir-6512 hsa-mir-658 hsa-mir-659 hsa-mir-6718 hsa-mir-6731 hsa-mir-6747 hsa-mir-6754 hsa-mir-6759 hsa-mir-6760 hsa-mir-6766 hsa-mir-6772 hsa-mir-6776 hsa-mir-6790 hsa-mir-6798 hsa-mir-6799 hsa-mir-6802 hsa-mir-6803 hsa-mir-6804 hsa-mir-6805 hsa-mir-6806
hsa-mir-6812 hsa-mir-6816 hsa-mir-6817 hsa-mir-6818 hsa-mir-6819 hsa-mir-6820 hsa-mir-6830 hsa-mir-6831 hsa-mir-6834 hsa-mir-6840 hsa-mir-6843 hsa-mir-6844 hsa-mir-6847 hsa-mir-6848 hsa-mir-6849 hsa-mir-6850 hsa-mir-6854 hsa-mir-6856 hsa-mir-6859-1 hsa-mir-6859-3 hsa-mir-6862-1 hsa-mir-6862-2 hsa-mir-6873 hsa-mir-6877 hsa-mir-6885
hsa-mir-6888 hsa-mir-6889 hsa-mir-7111 hsa-mir-7150 hsa-mir-7161 hsa-mir-7851 hsa-mir-7974 hsa-mir-8055 hsa-mir-92a-1 hsa-mir-92b hsa-mir-937 hsa-mir-939
